Organism: Drosophila melanogaster
Source: Alliance of Genome Resources disease annotations
Evidence codes: IEA electronic annotation

Associated genes (1):
- Ae2 (Anion exchanger 2): implicated via orthology, IEA based on SLC4A1 (Hsa), Slc4a1 (Mmu)

Disease: hereditary spherocytosis type 4
A hereditary spherocytosis that has material basis in an autosomal dominant mutation of the SLC4A1 gene on chromosome 17q21.31.
Identifier: DOID:0110919
Synonyms: hereditary spherocytosis 4; HS4; SPH4; spherocytosis type 4
Parent terms: is a autosomal dominant disease; is a hereditary spherocytosis
